GO term: regulation of canonical Wnt signaling pathway
Species: Bos taurus
Database: Gene Ontology annotations
Description: Any process that modulates the rate, frequency, or extent of the Wnt signaling pathway through beta-catenin, the series of molecular signals initiated by binding of a Wnt protein to a frizzled family receptor on the surface of the target cell, followed by propagation of the signal via beta-catenin, and ending with a change in transcription of target genes.
Identifier: GO:0060828
Synonyms: regulation of canonical Wnt receptor signaling pathway; regulation of canonical Wnt receptor signalling pathway; regulation of canonical Wnt-activated signaling pathway; regulation of Wnt receptor signaling pathway through beta-catenin
Parent terms: is a regulation of Wnt signaling pathway
Regulates: regulates canonical Wnt signaling pathway
Child terms with annotated genes: negative regulation of canonical Wnt signaling pathway (82); positive regulation of canonical Wnt signaling pathway (50)
Aspect: biological process
Evidence codes: IBA biological aspect of ancestor; IEA electronic annotation; ISS sequence or structural similarity

Genes annotated directly (7):
- AMER1 (APC membrane recruitment protein 1): involved in, IBA; IEA
- AMER3 (APC membrane recruitment protein 3): involved in, IBA
- CCNYL1 (cyclin Y like 1): involved in, IBA; IEA
- LRRK2 (leucine rich repeat kinase 2): involved in, IBA; IEA
- PSEN1 (presenilin 1): involved in, ISS
- PTK7 (protein tyrosine kinase 7 (inactive)): involved in, IBA
- RECK (reversion inducing cysteine rich protein with kazal motifs): involved in, IBA

Genes annotated directly: involved in, IEA (10):
BTRC, CTNND2, DACT1, FZD7, GNAQ, GPC3, GSKIP, OTULIN, RNF14, ZNRF3

Further genes annotated to more specific terms (122):
- A0A3Q1MI36
- A0AAA9SKG6
- A0AAF6ZDH4
- AMFR (autocrine motility factor receptor)
- APC (APC regulator of WNT signaling pathway)
- APC2 (APC regulator of WNT signaling pathway 2)
- APOE (apolipoprotein E)
- ATP6AP2 (ATPase H+ transporting accessory protein 2)
- AXIN1 (axin 1)
- AXIN2 (axin 2)
- BAMBI (BMP and activin membrane bound inhibitor)
- CAV1 (caveolin 1)
- CDON (cell adhesion associated, oncogene regulated)
- CHD8 (chromodomain helicase DNA binding protein 8)
- COL1A1 (collagen type I alpha 1 chain)
- CSNK1A1 (casein kinase 1 alpha 1)
- CSNK1B (casein kinase I beta)
- CSNK1D (casein kinase 1 delta)
- CSNK1G1 (casein kinase 1 gamma 1)
- CSNK1G3 (casein kinase 1 gamma 3)
- CTNNBIP1 (catenin beta interacting protein 1)
- CYLD (CYLD lysine 63 deubiquitinase)
- DAB2IP (DAB2 interacting protein)
- DACT3 (dishevelled binding antagonist of beta catenin 3)
- DKK1 (dickkopf WNT signaling pathway inhibitor 1)
- DKK3 (dickkopf WNT signaling pathway inhibitor 3)
- DKK4 (dickkopf WNT signaling pathway inhibitor 4)
- DRAXIN (dorsal inhibitory axon guidance protein)
- EGFR (epidermal growth factor receptor)
- F1MH28
- FERMT1 (FERM domain containing kindlin 1)
- FRAT1 (FRAT regulator of WNT signaling pathway 1)
- FRZB (frizzled related protein)
- FZD6 (frizzled class receptor 6)
- FZD9 (frizzled class receptor 9)
- GID8 (GID complex subunit 8 homolog)
- GLI3 (GLI family zinc finger 3)
- GREM1 (gremlin 1, DAN family BMP antagonist)
- GSK3A (glycogen synthase kinase 3 alpha)
- GSK3B (glycogen synthase kinase 3 beta)
- HDAC1 (histone deacetylase 1)
- ILK (integrin linked kinase)
- INVS (inversin)
- JADE1 (jade family PHD finger 1)
- JRK (Jrk helix-turn-helix protein)
- KANK1 (KN motif and ankyrin repeat domains 1)
- KCTD1 (potassium channel tetramerization domain containing 1)
- LATS1 (large tumor suppressor kinase 1)
- LATS2 (large tumor suppressor kinase 2)
- LGR4 (leucine rich repeat containing G protein-coupled receptor 4)
- LGR5 (leucine rich repeat containing G protein-coupled receptor 5)
- LIMD1 (LIM domain containing 1)
- LOC100138998 (casein kinase I)
- LOC613515 (casein kinase I)
- LRP4 (LDL receptor related protein 4)
- LRRK1 (leucine rich repeat kinase 1)
- LZTS2 (leucine zipper tumor suppressor 2)
- MAD2L2 (mitotic arrest deficient 2 like 2)
- MESP1 (mesoderm posterior bHLH transcription factor 1)
- MEST (mesoderm specific transcript)
- NHERF1 (NHERF family PDZ scaffold protein 1)
- NKD1 (NKD inhibitor of WNT signaling pathway 1)
- NKD2 (NKD inhibitor of WNT signaling pathway 2)
- NPHP3 (nephrocystin 3)
- NPHP4 (nephrocystin 4)
- NRARP (NOTCH regulated ankyrin repeat protein)
- OTUD5 (OTU deubiquitinase 5)
- PFDN5 (prefoldin subunit 5)
- PLEKHA4 (pleckstrin homology domain containing A4)
- PPM1A (protein phosphatase, Mg2+/Mn2+ dependent 1A)
- PPM1B (protein phosphatase, Mg2+/Mn2+ dependent 1B)
- PPM1N (protein phosphatase, Mg2+/Mn2+ dependent 1N (putative))
- PPP2CA (protein phosphatase 2 catalytic subunit alpha)
- PRICKLE1 (prickle planar cell polarity protein 1)
- PTPRO (protein tyrosine phosphatase receptor type O)
- PTPRU (protein tyrosine phosphatase receptor type U)
- RNF146 (ring finger protein 146)
- RNF146A
- RNF220 (ring finger protein 220)
- RSPO1 (R-spondin 1)
- RSPO3 (R-spondin 3)
- RSPO4 (R-spondin 4)
- RUVBL1 (RuvB like AAA ATPase 1)
- RUVBL2 (RuvB like AAA ATPase 2)
- SCEL (sciellin)
- SDHAF2 (succinate dehydrogenase complex assembly factor 2)
- SFRP4 (secreted frizzled related protein 4)
- SFRP5 (secreted frizzled related protein 5)
- SHISA6 (shisa family member 6)
- SNAI2 (snail family transcriptional repressor 2)
- SOST (sclerostin)
- SOX10 (SRY-box transcription factor 10)
- SOX17 (SRY-box transcription factor 17)
- STK11 (serine/threonine kinase 11)
- STK3 (serine/threonine kinase 3)
- STK4 (serine/threonine kinase 4)
- TGFB1 (transforming growth factor beta 1)
- TLE2 (TLE family member 2, transcriptional corepressor)
- TLE3 (TLE family member 3, transcriptional corepressor)
- TLE5 (TLE family member 5, transcriptional modulator)
- TMEM131L (transmembrane 131 like)
- TMEM170B (transmembrane protein 170B)
- TMEM198 (transmembrane protein 198)
- TMEM198B (transmembrane protein 198B)
- TMEM278 (transmembrane protein 278)
- TMEM64 (transmembrane protein 64)
- TMEM88 (transmembrane protein 88)
- TMEM9 (transmembrane protein 9)
- TNKS (tankyrase)
- TNKS2 (tankyrase 2)
- TPBG (trophoblast glycoprotein)
- TPBGL (trophoblast glycoprotein like)
- TRPM4 (transient receptor potential cation channel subfamily M member 4)
- UBAC2 (UBA domain containing 2)
- UBR5 (ubiquitin protein ligase E3 component n-recognin 5)
- USP47 (ubiquitin specific peptidase 47)
- VCP (valosin containing protein)
- WDR48 (WD repeat domain 48)
- WNK1 (WNK lysine deficient protein kinase 1)
- WNT5A (Wnt family member 5A)
- ZEB2 (zinc finger E-box binding homeobox 2)
- ZRANB1 (zinc finger RANBP2-type containing 1)
